GO term: 2-isopropylmalate synthase activity
Species: Pseudomonas aeruginosa PAO1
Database: Gene Ontology annotations
Description: Catalysis of the reaction: 3-methyl-2-oxobutanoate + acetyl-CoA + H2O = (2S)-2-isopropylmalate + CoA + H+.
Identifier: GO:0003852
Parent terms: is a acyltransferase activity, acyl groups converted into alkyl on transfer
Aspect: molecular function
Evidence codes: IBA biological aspect of ancestor; IEA electronic annotation

Genes annotated directly (2):
- PA1217 (2-isopropylmalate synthase): enables, IEA; IBA
- leuA (2-isopropylmalate synthase): enables, IEA
